# clonazepam

Organism: Homo sapiens
Source: DSigDB
Evidence: approved drug, PubChem bioassay activity

Targets (16):
- GABRA2 (gamma-aminobutyric acid type A receptor subunit alpha2)
- GABRG3 (gamma-aminobutyric acid type A receptor subunit gamma3)
- GABRG2 (gamma-aminobutyric acid type A receptor subunit gamma2)
- GABRA4 (gamma-aminobutyric acid type A receptor subunit alpha4)
- GABRG1 (gamma-aminobutyric acid type A receptor subunit gamma1)
- GABRB1 (gamma-aminobutyric acid type A receptor subunit beta1)
- GABRB3 (gamma-aminobutyric acid type A receptor subunit beta3)
- GABRE (gamma-aminobutyric acid type A receptor subunit epsilon)
- GABRQ (gamma-aminobutyric acid type A receptor subunit theta)
- GABRP (gamma-aminobutyric acid type A receptor subunit pi)
- GABRA5 (gamma-aminobutyric acid type A receptor subunit alpha5)
- GABRB2 (gamma-aminobutyric acid type A receptor subunit beta2)
- GABRD (gamma-aminobutyric acid type A receptor subunit delta)
- GABRA1 (gamma-aminobutyric acid type A receptor subunit alpha1)
- GABRA3 (gamma-aminobutyric acid type A receptor subunit alpha3)
- GABRA6 (gamma-aminobutyric acid type A receptor subunit alpha6)
